Organism: Homo sapiens
Source: Enrichr library DepMap WG CRISPR Screens Broad CellLines 2019
Set type: genes whose CRISPR knockout reduces the fitness of a cancer cell line
Resource: https://depmap.org/

Genes (247):
ABT1, ACD, ACTG1, ADAT3, ADSS2, AHCYL1, ALDOC, AMD1, ANKRD11, ANKRD31, ANKS6, ARHGAP9, ARHGEF7, ARID1B, ARID3A, ARPC2, ASPM, BET1, BHLHA15, BICDL2, BRAT1, BRD2, BRIP1, BTF3, C12orf56,
C1QTNF1, C6orf15, C8orf33, CAD, CAND1, CBLN1, CCDC102A, CCDC43, CD2BP2, CDC25B, CDC42SE1, CDRT15P3, CDV3, CEP152, CERCAM, CHTF18, CLK2, COX11, CS, CTU1, CWC25, CYB5R4, DACT3, DDN, DDX19B,
DERL2, DNAJA1, DNAJB12, DPPA2, DPPA3, DPPA5, DTD2, EAPP, EEF1E1, EGLN2, ELMO2, EML2-AS1, EPC1, ERCC1, ERCC4, EXOC2, FAAP100, FANCA, FANCC, FANCD2, FANCF, FANCG, FANCI, FANCL, FDX1,
FETUB, FGFR1OP2, FH, FIS1, FLOT1, FOXC2, GATC, GCSH, GFPT1, GLRX3, GOLGA6L6, GOLGA8N, GPAT2, GTF2H2, H2AC14, H2AC7, H2BC15, H2BC26, HES6, HIF1AN, HNF1B, HNRNPA2B1, HNRNPUL2, HS6ST1, IDH3A,
IER3IP1, ILK, INO80B, INPP4A, IPO5, IPPK, IRX3, KCTD10, KIDINS220, KRAS, KRT17, KRTAP5-9, LCE1E, LCN10, LENG1, LIMS1, LRWD1, MCRS1, MDC1, MDM2, MGAT1, MINDY2, MRPL24, MRPS30, MT2A,
MXRA7, NAGLU, NAMPT, NCOA4, NDUFB2, NDUFB3, NDUFS8, NMNAT1, NRBF2, OGDH, OR1E2, OR8A1, PAK2, PARD6B, PARP10, PDS5A, PEF1, PF4, PGPEP1, PIGH, PIGS, PM20D1, PNKD, POLQ, POLR1G,
PPCDC, PPME1, PRAMEF5, PRP4K, PRPF39, PSAT1, PSD4, PSME2, PTMA, PXN, RAB7A, RAD1, RAET1L, RBM18, RBM33, RBX1, RELA, RFK, RFWD3, RHPN1, RNF103, RNF31, RPIA, RPL13A, RPL22L1,
RPP25L, RRAGA, SET, SH3RF2, SLBP, SLC1A5, SLC38A2, SLC3A2, SLC4A5, SLC4A7, SLC7A1, SMAGP, SMUG1, SPEF1, SPICE1, SPRR2G, SRD5A3, SSB, STN1, SYT2, TAF12, TAF1A, TAF4, TBC1D29P, TBP,
TMEM127, TMEM167A, TMEM240, TMEM69, TMEM82, TMT1A, TRIM37, TRIP13, TRMT6, TRNAU1AP, TRNP1, TSC1, TSC2, TSC22D2, TTF1, TUBA1A, TWF1, UBE2T, UBIAD1, UGP2, UMPS, UPF3A, USH1G, USP17L5, USP19,
UXS1, VPS72, VSIG8, WDR38, WDR48, WDR83OS, WRN, WWTR1, XPR1, XTBD1, XYLT2, YWHAZ, ZBTB39, ZFP36L1, ZFR, ZNF133, ZNF24, ZNF335, ZNF383, ZNF622, ZNF658, ZZZ3

Gene set: SNG-M
